microRNA set: NRP1
Species: Homo sapiens
Database: miEAA, NPInter mature

microRNAs (148):
hsa-miR-486-3p, hsa-miR-500a-3p, hsa-miR-320d, hsa-miR-575, hsa-miR-597-5p, hsa-miR-922, hsa-miR-1248, hsa-miR-3143, hsa-miR-526a-5p, hsa-miR-454-3p, hsa-miR-524-3p, hsa-miR-212-3p, hsa-miR-650, hsa-miR-30b-3p, hsa-miR-759, hsa-miR-16-1-3p, hsa-miR-3184-5p, hsa-miR-1262, hsa-miR-4282, hsa-miR-1279, hsa-miR-1289, hsa-miR-607, hsa-miR-601, hsa-miR-152-3p, hsa-miR-770-5p,
hsa-miR-323b-3p, hsa-miR-628-3p, hsa-miR-548a-3p, hsa-miR-494-3p, hsa-miR-3125, hsa-miR-1825, hsa-miR-7-1-3p, hsa-miR-30d-3p, hsa-miR-301b-3p, hsa-miR-379-3p, hsa-miR-140-3p, hsa-miR-411-3p, hsa-miR-518d-3p, hsa-miR-222-3p, hsa-miR-203a-3p, hsa-miR-1276, hsa-miR-29b-1-5p, hsa-miR-657, hsa-miR-523-3p, hsa-miR-4429, hsa-miR-30a-3p, hsa-miR-3189-3p, hsa-miR-3158-3p, hsa-miR-3126-3p, hsa-miR-194-3p,
hsa-miR-548e-3p, hsa-miR-569, hsa-miR-340-3p, hsa-miR-3160-3p, hsa-miR-190b-5p, hsa-miR-185-3p, hsa-miR-4295, hsa-miR-4276, hsa-miR-125b-2-3p, hsa-miR-124-3p, hsa-miR-181a-2-3p, hsa-miR-519a-3p, hsa-miR-23b-3p, hsa-miR-3074-3p, hsa-miR-4306, hsa-miR-423-3p, hsa-miR-520c-3p, hsa-miR-320b, hsa-miR-519b-3p, hsa-miR-130b-3p, hsa-miR-1226-3p, hsa-miR-30c-1-3p, hsa-miR-603, hsa-miR-522-3p, hsa-miR-148a-3p,
hsa-miR-137-3p, hsa-miR-30e-3p, hsa-miR-320a-3p, hsa-miR-761, hsa-miR-614, hsa-miR-513a-3p, hsa-miR-519c-3p, hsa-miR-568, hsa-miR-541-3p, hsa-miR-183-3p, hsa-miR-661, hsa-miR-518e-3p, hsa-miR-548f-3p, hsa-miR-590-3p, hsa-miR-410-3p, hsa-miR-3115, hsa-miR-23a-3p, hsa-miR-101-3p, hsa-miR-487a-3p, hsa-miR-2278, hsa-miR-142-3p, hsa-miR-374a-3p, hsa-miR-1202, hsa-miR-338-3p, hsa-miR-19a-3p,
hsa-miR-3120-3p, hsa-miR-506-3p, hsa-miR-1282, hsa-miR-154-3p, hsa-miR-301a-3p, hsa-miR-148b-3p, hsa-miR-214-3p, hsa-miR-374b-3p, hsa-miR-19b-1-5p, hsa-miR-139-3p, hsa-miR-1283, hsa-miR-570-3p, hsa-miR-656-3p, hsa-miR-3148, hsa-miR-130a-3p, hsa-miR-190a-5p, hsa-miR-141-3p, hsa-miR-4263, hsa-miR-3130-3p, hsa-miR-2276-3p, hsa-miR-548v, hsa-miR-376c-3p, hsa-miR-325, hsa-miR-4291, hsa-miR-634,
hsa-miR-302a-3p, hsa-miR-1253, hsa-miR-31-3p, hsa-miR-361-3p, hsa-miR-612, hsa-miR-382-3p, hsa-miR-518f-3p, hsa-miR-1914-3p, hsa-miR-4311, hsa-miR-3175, hsa-miR-9-3p, hsa-miR-1285-3p, hsa-miR-505-3p, hsa-miR-3666, hsa-miR-7-2-3p, hsa-miR-4274, hsa-miR-532-3p, hsa-miR-520d-3p, hsa-miR-3145-3p, hsa-miR-320c, hsa-miR-144-3p, hsa-miR-513b-5p, hsa-miR-1278
